hyaluronan synthase activity
Xenopus laevis, Gene Ontology annotations

Catalysis of the reaction: UDP-D-glucuronate + UDP-N-acetyl-D-glucosamine = [beta-N-acetyl-D-glucosaminyl-(1->4)-beta-D-glucuronosyl-(1->3)](n) + 2n UDP.

Identifier: GO:0050501
Parent terms: is a UDP-glycosyltransferase activity; is a hexosyltransferase activity
Aspect: molecular function
Evidence codes: IDA direct assay; IEA electronic annotation; ISS sequence or structural similarity

Genes annotated directly (4):
- has2.L (hyaluronan synthase 2 L homeolog): enables, IEA
- has2.S (hyaluronan synthase 2 S homeolog): enables, IEA; ISS
- has3.S (hyaluronan synthase 3 S homeolog): enables, IEA; ISS
- has1.S (hyaluronan synthase 1 S homeolog): enables, IDA PMID:9442026; IEA

Shown not to apply (1):
- has-rs.S (hyaluronan synthase related sequence protein S homeolog): enables, IDA PMID:9442026
